# determination of ventral identity

Organism: Drosophila melanogaster
Source: Gene Ontology annotations
Aspect: biological process
Evidence codes: IMP mutant phenotype

The regionalization process that results in the determination of the identity of part of an organism or organ where those parts are of the type that occur in the ventral region. Identity is considered to be the aggregate of characteristics by which a structure is recognized.

Genes annotated directly (1):
- Dll (Distal-less): involved in, IMP PMID:9303541

Identifier: GO:0048264
Synonyms: determination of abaxial identity
Parent terms: is a dorsal/ventral pattern formation; part of determination of dorsal/ventral asymmetry
